Organism: Homo sapiens
Source: miEAA, miRWalk GO mature

microRNAs (22):
- hsa-miR-223-3p
- hsa-miR-375-3p
- hsa-miR-218-5p
- hsa-miR-96-5p
- hsa-miR-21-5p
- hsa-miR-20b-5p
- hsa-miR-192-5p
- hsa-miR-103a-3p
- hsa-miR-26b-5p
- hsa-let-7b-5p
- hsa-miR-215-5p
- hsa-miR-331-3p
- hsa-miR-181a-5p
- hsa-miR-124-3p
- hsa-miR-204-5p
- hsa-miR-92a-3p
- hsa-miR-132-3p
- hsa-miR-16-5p
- hsa-miR-128-3p
- hsa-let-7c-5p
- hsa-miR-1-3p
- hsa-miR-15a-5p

microRNA set: GO2000727 positive regulation of cardiac muscle cell differentiation
